congenital hypomyelinating neuropathy 2
Homo sapiens, Rat Genome Database disease ontology annotations

A congenital hypomyelinating neuropathy that has material basis in heterozygous mutation in the MPZ gene on chromosome 1q23.

Identifier: DOID:0070679
Synonyms: CHN2
Parent terms: is a autosomal dominant disease; is a congenital hypomyelinating neuropathy
Evidence codes: IAGP association of genotype and phenotype; ISS sequence or structural similarity

Genes annotated directly (2):
- MPZ (myelin protein zero): IAGP from ClinVar; IAGP from OMIM; IAGP from ClinVar PMID:10093067; 2 more
- RHO (rhodopsin): IAGP from ClinVar
